Organism: Homo sapiens
Source: TransmiR v3, ChIP-seq

Level 1: binding at a predicted promoter (25):
hsa-mir-10396b, hsa-mir-10401, hsa-mir-12136, hsa-mir-1302-10, hsa-mir-1302-3, hsa-mir-153-1, hsa-mir-3128, hsa-mir-3145, hsa-mir-3163, hsa-mir-3193, hsa-mir-3648-1, hsa-mir-3680-2, hsa-mir-422a, hsa-mir-4793, hsa-mir-5087, hsa-mir-564, hsa-mir-6077, hsa-mir-6724-1, hsa-mir-6724-2, hsa-mir-6724-3, hsa-mir-6724-4, hsa-mir-6859-2, hsa-mir-7-3, hsa-mir-7107, hsa-mir-8089

Level 2: binding at a promoter supported by high-throughput data (10):
hsa-mir-5094 hsa-mir-4485 hsa-mir-762 hsa-mir-4727 hsa-mir-612 hsa-mir-6859-3 hsa-mir-5009 hsa-mir-6866 hsa-mir-588 hsa-mir-1253

Transcription factor: HBP1 (HMG-box transcription factor 1)
